GO term: regulation of cellular response to stress
Species: Sus scrofa
Database: Gene Ontology annotations
Description: Any process that modulates the frequency, rate or extent of a cellular response to stress. Cellular response to stress is a change in state or activity of a cell (in terms of movement, secretion, enzyme production, gene expression, etc.) as a result of a stimulus indicating the organism is under stress. The stress is usually, but not necessarily, exogenous (e.g. temperature, humidity, ionizing radiation).
Identifier: GO:0080135
Parent terms: is a regulation of cellular process; is a regulation of response to stress
Regulates: regulates cellular response to stress
Child terms with annotated genes: regulation of DNA repair (129); regulation of DNA damage response, signal transduction by p53 class mediator (23); regulation of stress-activated protein kinase signaling cascade (18); regulation of neuron projection regeneration (9); regulation of cellular response to osmotic stress (6); negative regulation of GDF15-GFRAL signaling pathway (1); regulation of cellular response to heat (3); regulation of cellular response to hypoxia (6); regulation of cellular response to oxidative stress (8); regulation of intrinsic apoptotic signaling pathway in response to DNA damage (19); regulation of telomere maintenance in response to DNA damage (10); regulation of nitrosative stress-induced intrinsic apoptotic signaling pathway (1); regulation of response to endoplasmic reticulum stress (52); regulation of DNA damage checkpoint (10); regulation of SREBP signaling pathway (6)
Aspect: biological process
Evidence codes: IEA electronic annotation

Genes annotated directly: involved in, IEA (8):
MIF, HYOU1, CRHBP, DYRK3, PIAS4, SLC38A2, HAPSTR1, RTEL1

Further genes annotated to more specific terms (269):
ABCD1, ABL1, ABRAXAS1, ACKR3, ACRBP, ACTB, ACTL6A, AGER, AIFM2, AKT3, ALOX5, AMFR, AQP11, ARID2, ATAD3A, ATAD5, ATF6, ATF6B, ATM, ATR, ATXN3, AXIN2, BABAM1, BABAM2, BAG6,
BCAP31, BCL2L1, BCL2L12, BFAR, BOK, BRCA1, BRCC3, BRD8, CCAR2, CCDC117, CD44, CD74, CDKN2D, CEBPG, CGAS, CHCHD2, CHEK1, CHORDC1, CLN3, CLU, CNTF, COPS5, CREB3, CREBBP, CRY1,
CXCL12, DDAH1, DDIAS, DDRGK1, DDX11, DEK, DHFR, DHX9, DMAP1, DNAJA1, EEF1E1, EFHD1, EGLN1, EIF2AK3, EP300, EP400, EPC2, EPHA4, EPO, ERCC1, ERCC4, ERCC8, ERN1, ERP29, ETAA1,
EYA1, EYA2, EYA3, EYA4, F1RX69, FAM168A, FANCB, FAS, FBH1, FEM1B, FGF10, FH, FICD, FIGNL1, FIGNL2, FIRRM, FMN2, FOXM1, FOXO1, FUS, GCH1, HDAC10, HDGFL2, HELB, HELQ,
HERPUD1, HMGA2, HSF1, HSPA5, IER5, IL26, INAVA, ING3, INO80, INO80C, INO80D, INPP5F, INSIG1, INSIG2, KAT5, KDM1A, KLHDC10, KLHL15, KMT5A, KMT5C, KREMEN1, LETM1, LIMK2, LPCAT3, LRRK2,
MAD2L2, MAGEF1, MAP2K1, MAP2K2, MAP3K20, MAPKAP1, MARCHF7, MBTD1, MDM2, MEAF6, MGMT, MID1, MMP14, MORF4L2, MRE11, MRGBP, MYC, NACC2, NCK1, NEK1, NFE2L2, NFRKB, NPAS2, NR1H3, NUPR1,
PAQR3, PARG, PARP1, PARP3, PDCD10, PELI1, PIGBOS1, PIK3R1, PINK1, PLA2R1, PLK1, PMCH, PML, PNKP, POLQ, POT1, PPIA, PPP1R10, PPP4R2, PPP4R3A, PPP4R3B, PPP4R3C, PRKCG, PRKDC, PSMD10,
PTGS2, PTN, PTPN1, RAD50, RAD51AP1, RADX, RFWD3, RIF1, RIOX1, RNF168, RNF169, RNF183, RNF8, RNFT1, RNFT2, RPL26, RTN4R, RUVBL2, SCARF1, SCIMP, SELENOS, SEMA4C, SENP3, SETD2, SETD7,
SHISA5, SHLD1, SHLD2, SHLD3, SIGMAR1, SIRT6, SKP2, SLC25A23, SLF1, SLF2, SMCHD1, SMYD2, SNAI1, SNAI2, SOX4, SPIDR, SPIRE1, SPIRE2, SPRED1, SPRED2, SPRING1, STK24, STUB1, SVIP, SYVN1,
TAOK1, TAOK2, TAOK3, TERF2IP, TFPT, TGFB2, TIGAR, TIMELESS, TMBIM6, TMEM161A, TMEM259, TMX1, TP53BP1, TRIM28, TRIM32, TTI1, TWIST1, UBE2V2, UBQLN1, UBQLN2, UBQLN4, UCHL3, UFL1, UIMC1, USP1,
USP13, USP14, USP19, USP25, USP51, VPS72, WAS, WDR48, WDR76, WFS1, WHR1, WRAP53, XBP1, XRCC1, YEATS4, ZBTB7B, ZCWPW1, ZNF365, ZNHIT1
